Organism: Homo sapiens
Source: Harmonizome dataset GeneSigDB Published Gene Signatures
Set type: PubMedID
Association: gene-PubMedID associations by PubMedID of publication reporting gene signature
Measurement: association by data aggregation

Genes (18):
ASB13, BCL2, BCL6, BCL7A, CCN2, CCND2, COL3A1, FN1, FOXP1, IGHM, IRAG2, IRF4, LMO2, MAPK10, MME, MYBL1, NEIL1, SH3BP5

Set: 19455257-TableS10
Study: PMID:19455257
Link: http://genesigdb.org/genesigdb/signaturedetail.jsp?signatureId=19455257-TableS10
